Organism: Homo sapiens
Source: GeneSigDB
Tissue: Neuroblastoma
Study organism: Human
Platform: Custom cDNA Array
Source paper: PMID 15466177, Figure41

Genes (14):
ARC, BEND4, BTBD3, CD44, CNR1, DIRAS3, DLK1, JPH1, KLRC2, MYCN, PRSS3, ROBO2, SLIT3, SOX6

Signature: Neuroblastoma_Wei04_24genes
Figure 4. Expression levels of the top 19 ANN-ranked genes in the 56 neuroblastoma samples. *  genes that have been reported previously to be associated with
neuroblastoma prognosis.
